Compound: TCMDC-124063
Species: Homo sapiens
Database: DGIdb

Targets (4):
- MITF (melanocyte inducing transcription factor): DTC
- ATXN2 (ataxin 2): DTC
- GMNN (geminin DNA replication inhibitor): DTC
- PLK1 (polo like kinase 1): DTC
